Gene-disease associations from all sources, text mining included, DisGeNET
Organism: Homo sapiens

Decreased level of 1,5 anhydroglucitol in serum: IL6, ITPR3, HNF1A, PTPN22
Decreased level of erythritol in CSF: RPIA
Decreased level of erythritol in urine: RPIA
Decreased level of plasminogen: PLG
Decreased levels of alpha-fetoprotein: AFP
Decreased lymphocyte apoptosis: FAS, FASLG, CASP10, KRAS, NRAS
Decreased mean platelet volume: FYB1, WAS, ARPC1B
Decreased methylmalonyl-CoA mutase activity: PRDX1, MMACHC, MMADHC, MMAA, MMAB
Decreased mitochondrial complex III activity in liver tissue: BCS1L, SLC39A8
Decreased mitochondrial number: DNA2, MGME1
Decreased movement range in interphalangeal joints: HNRNPDL
Decreased muscle glycogen content: GYG1, GYS1
Decreased number of small peripheral myelinated nerve fibers: NGF, NTRK1
Decreased number of sweat glands: TP63
Decreased numbers of nephrons: PBX1, HNF1B
Decreased osteoclast count: OSTM1
Decreased plasma free carnitine: CPT2, NADK2
Decreased plasma total carnitine: ACADM, CPT2
Decreased platelet glycoprotein IIb-IIIa: ITGA2B, ITGB3
Decreased platelet glycoprotein Ib: SLC35A1
Decreased platelet glycoprotein Ib-IX-V: GP1BA, GP1BB, GP9
Decreased prealbumin level: FOXP3
Decreased proportion circulating T-helper cells: FOXN1
Decreased proportion of CD8-positive T cells: CD3G, IL2RG, IL7R, WIPF1, POMP
Decreased proportion of class-switched memory B cells: PIK3CD
Decreased proportion of memory B cells: SP110
Decreased proportion of naive B cells: POMP
Decreased pyruvate carboxylase activity: FXN
Decreased renal tubular phosphate excretion: GALNT3
Decreased reticulin: CD34, CTNNB1, GLUL
Decreased sensitivity to hypoxemia: ELP1
Decreased serum complement C4: C1QA, C1R, IRAK1, SPP1, STAT4
Decreased serum complement C9: C9
Decreased serum complement factor B: CFB, CFH, CFHR1, CFI, CFHR3
Decreased serum complement factor H: CFH, CFHR1, CFI, CFHR3
Decreased serum ferritin: FTL, GFER, SLC30A10
Decreased serum thromboxane B2: PLA2G4A, TBXAS1
Decreased sialylation of O-linked protein glycosylation: SLC35A2, DPM3
Decreased small intestinal mucosa lactase activity: LCT, MCM6
Decreased sweating due to autonomic dysfunction: LMNB1
